GO term: intracellular protein transport
Species: Candida dubliniensis CD36
Database: Gene Ontology annotations
Description: The directed movement of proteins in a cell, including the movement of proteins between specific compartments or structures within a cell, such as organelles of a eukaryotic cell.
Identifier: GO:0006886
Parent terms: is a protein transport; is a intracellular transport; part of intracellular protein localization
Child terms with annotated genes: protein import into nucleus (3); protein targeting to vacuole (7); protein transport to vacuole involved in ubiquitin-dependent protein catabolic process via the multivesicular body sorting pathway (11); intracellular protein transmembrane transport (1); protein transport along microtubule (2); endosome to plasma membrane protein transport (5)
Aspect: biological process
Evidence codes: IEA electronic annotation

Genes annotated directly: acts upstream of or within, IEA (58):
- APL2 (Apl2p)
- APL4 (Apl4p)
- APL5 (Apl5p)
- APM1 (Apm1p)
- APM4 (Apm4p)
- APS3 (Aps3p)
- CD36_00260 (retromer subunit)
- CD36_00590 (t-SNARE syntaxin)
- CD36_02090 (karyopherin beta)
- CD36_07070 (uncharacterized protein)
- CD36_07160 (importin-alpha export receptor)
- CD36_11080 (uncharacterized protein)
- CD36_13020 (uncharacterized protein)
- CD36_17180 (uncharacterized protein)
- CD36_17650 (uncharacterized protein)
- CD36_18160 (uncharacterized protein)
- CD36_26360 (uncharacterized protein)
- CD36_26470 (Arf family guanine nucleotide exchange factor)
- CD36_40470 (uncharacterized protein)
- CD36_43370 (uncharacterized protein)
- CD36_46130 (sorting nexin 1)
- CD36_53850 (uncharacterized protein)
- CD36_60370 (uncharacterized protein)
- CD36_63410 (VPS18 family protein)
- CD36_70550 (uncharacterized protein)
- CD36_71500 (uncharacterized protein)
- CD36_81600 (coatomer subunit alpha)
- CD36_82060 (uncharacterized protein)
- CD36_86720 (translocon subunit)
- CHC1 (clathrin heavy chain)
- CLC1 (Clc1p)
- CRM1 (exportin)
- GGA2 (phosphatidylinositol 4-phosphate-binding protein)
- KAP120 (Kap120p)
- MTR10 (Mtr10p)
- NMD5 (Nmd5p)
- PEP12 (SNAP receptor)
- PEP8 (retromer subunit)
- PGA63 (Pga63p)
- SAR1 (Arf family GTPase)
- SEC15 (Rab GTPase-binding exocyst subunit)
- SEC21 (coatomer subunit gamma)
- SEC23 (GTPase-activating protein)
- SEC24 (COPII subunit)
- SEC26 (coatomer subunit beta)
- SEC27 (coatomer subunit beta')
- SEC34 (Golgi transport complex subunit)
- SRP101 (Signal recognition particle receptor subunit alpha)
- SSO2 (syntaxin)
- TLG2 (Tlg2p)
- TOM20 (Tom20p)
- TOM22 (Tom22p)
- USO1 (Uso1p)
- VPS16 (tethering complex subunit)
- VPS17 (retromer subunit)
- VPS35 (retromer subunit)
- VPS41 (Vps41p)
- VTI1 (v-SNARE protein)

Further genes annotated to more specific terms (22):
CD36_33920, VPS2, CD36_50180, VPS22, KIP2, VPS4, VPS27, PEX7, CD36_34770, VPS24, LKH1, VPS28, CD36_29240, CD36_50560, VPS36, SNF7, VPS20, CD36_30650, HSE1, APE2, RSP5, CD36_54200
